# autosomal dominant sensory ataxia 1

Organism: Mus musculus
Source: Alliance of Genome Resources disease annotations
Evidence codes: IEA electronic annotation

A hereditary ataxia characterized by gait difficulty and instability especially in dark conditions resulting from sensory loss in the extremities and without cerebellar involvement that has material basis in heterozygous mutations in the RNF170 gene on chromosome 8.

Associated genes (1):
- Rnf170 (ring finger protein 170): implicated via orthology, IEA based on RNF170 (Hsa)

Identifier: DOID:0111170
Synonyms: ADSA; SNAX1
Parent terms: is a autosomal dominant disease; is a hereditary ataxia
